# HLA-E specific inhibitory MHC class Ib receptor activity

Organism: Macaca mulatta
Source: Gene Ontology annotations
Aspect: molecular function
Evidence codes: IBA biological aspect of ancestor; IEA electronic annotation; ISS sequence or structural similarity

Combining with a MHC class Ib molecule of the HLA-A subclass to mediate signaling that inhibits activation of a lymphocyte.

Genes annotated directly (2):
- KLRC1 (killer cell lectin like receptor C1): enables, ISS
- KLRD1 (killer cell lectin like receptor D1): enables, IBA; IEA

Identifier: GO:0062082
Parent terms: is a inhibitory MHC class Ib receptor activity
